Organism: Xenopus laevis
Source: Alliance of Genome Resources disease annotations
Evidence codes: IEA electronic annotation

Associated genes (2):
- npr2.L (natriuretic peptide receptor 2 L homeolog): implicated via orthology, IEA based on NPR2 (Hsa)
- npr2.S (natriuretic peptide receptor 2 S homeolog): implicated via orthology, IEA based on NPR2 (Hsa)

Disease: Miura type epiphyseal chondrodysplasia
A bone developmental disease characterized by tall stature, scoliosis and macrodactyly of the great toes that has material basis in heterozygous mutation in the NPR2 gene on chromosome 9p13.
Identifier: DOID:0070316
Synonyms: ECDM; Miura type of epiphyseal chondrodysplasia; tall stature-scoliosis-macrodactyly of the great toes syndrome; tall stature-scoliosis-macrodactyly of the halluces syndrome
Parent terms: is a autosomal dominant disease; is a bone development disease; is a osteochondrodysplasia
